glucosephosphate dehydrogenase deficiency
Caenorhabditis elegans, Alliance of Genome Resources disease annotations

A carbohydrate metabolic disorder that is characterized by abnormally low levels of glucose-6-phosphate dehydrogenase (abbreviated G6PD or G6PDH).

Identifier: DOID:2862
Synonyms: deficiency of G-6PD; deficiency of glucose 6 phosphate dehydrogenase; G6PD deficiencies; G6PD Deficiency; Glucose-6-Phosphate Dehydrogenase Deficiencies; Glucose 6 Phosphate Dehydrogenase Deficiency
Parent terms: is a carbohydrate metabolic disorder; is a congenital hemolytic anemia
Child terms with annotated genes: favism (1)
Evidence codes: IEA electronic annotation

Associated genes (1):
- abts-4 (Anion exchange protein): marker via orthology, IEA based on SLC4A1 (Hsa)

Further genes annotated to more specific terms (1):
gspd-1
